Organism: Homo sapiens
Source: Probes & Drugs

Targets (62):
- GABRG2 (gamma-aminobutyric acid type A receptor subunit gamma2): inhibitor
- GABRG3 (gamma-aminobutyric acid type A receptor subunit gamma3): inhibitor
- ADRB3 (adrenoceptor beta 3): inhibitor
- ABCB11 (ATP binding cassette subfamily B member 11): biochemical pActivity 4.26
- HTR1E (5-hydroxytryptamine receptor 1E): inhibitor
- RARG (retinoic acid receptor gamma): cellular pActivity 5.0
- ADRA1B (adrenoceptor alpha 1B): biochemical pActivity 7.82
- GABRA1 (gamma-aminobutyric acid type A receptor subunit alpha1): inhibitor
- PTGS2 (prostaglandin-endoperoxide synthase 2): biochemical pActivity 5.18
- ADRA1D (adrenoceptor alpha 1D): biochemical pActivity 7.82
- ADRA2B (adrenoceptor alpha 2B): biochemical pActivity 6.64
- ADRB1 (adrenoceptor beta 1): inhibitor
- KMT2A (lysine methyltransferase 2A): biochemical pActivity 5.32
- GABRG1 (gamma-aminobutyric acid type A receptor subunit gamma1): inhibitor
- DRD5 (dopamine receptor D5): antagonist; biochemical pActivity 6.71; cellular pActivity 7.05
- MEN1 (menin 1): biochemical pActivity 5.32
- DRD2 (dopamine receptor D2): antagonist; biochemical pActivity 7.7; cellular pActivity 7.7
- DRD3 (dopamine receptor D3): antagonist; biochemical pActivity 7.33; cellular pActivity 7.41
- ADRA2C (adrenoceptor alpha 2C): biochemical pActivity 6.64
- HTR3C (5-hydroxytryptamine receptor 3C): cellular pActivity 6.7
- TBXA2R (thromboxane A2 receptor): biochemical pActivity 4.52
- HTR3B (5-hydroxytryptamine receptor 3B): cellular pActivity 6.7
- HRH1 (histamine receptor H1): antagonist; biochemical pActivity 8.46; cellular pActivity 8.36
- CHRM3 (cholinergic receptor muscarinic 3): antagonist; biochemical pActivity 6.72; cellular pActivity 6.74
- GAA (alpha glucosidase): biochemical pActivity 5.25
- GFER (growth factor, augmenter of liver regeneration): biochemical pActivity 6.43
- HTR5A (5-hydroxytryptamine receptor 5A): biochemical pActivity 5.64
- OPRK1 (opioid receptor kappa 1): biochemical pActivity 4.98
- HTR1D (5-hydroxytryptamine receptor 1D): inhibitor
- HTR1F (5-hydroxytryptamine receptor 1F): inhibitor
- CHRM4 (cholinergic receptor muscarinic 4): biochemical pActivity 7.38
- ADRB2 (adrenoceptor beta 2): biochemical pActivity 5.59
- DRD1 (dopamine receptor D1): antagonist; biochemical pActivity 7.12; cellular pActivity 7.15
- SLC6A4 (solute carrier family 6 member 4): cellular pActivity 6.12
- HTR2A (5-hydroxytryptamine receptor 2A): biochemical pActivity 8.0
- CHRM5 (cholinergic receptor muscarinic 5): biochemical pActivity 7.44; cellular pActivity 7.47
- HTR3D (5-hydroxytryptamine receptor 3D): cellular pActivity 6.7
- HTR1A (5-hydroxytryptamine receptor 1A): biochemical pActivity 5.68; cellular pActivity 5.46
- HTR3E (5-hydroxytryptamine receptor 3E): cellular pActivity 6.7
- HTR3A (5-hydroxytryptamine receptor 3A): antagonist; biochemical pActivity 5.91
- HTR6 (5-hydroxytryptamine receptor 6): antagonist; biochemical pActivity 8.0; cellular pActivity 8.1
- MAPK1 (mitogen-activated protein kinase 1): biochemical pActivity 5.2
- LMNA (lamin A/C): biochemical pActivity 4.6
- SLC6A2 (solute carrier family 6 member 2): biochemical pActivity 6.02
- SLC18A2 (solute carrier family 18 member A2): biochemical pActivity 5.32
- HTR1B (5-hydroxytryptamine receptor 1B): biochemical pActivity 6.0
- ADRA2A (adrenoceptor alpha 2A): biochemical pActivity 6.64
- HTR7 (5-hydroxytryptamine receptor 7): biochemical pActivity 6.23; cellular pActivity 6.73
- ADRA1A (adrenoceptor alpha 1A): biochemical pActivity 7.82
- ALOX15 (arachidonate 15-lipoxygenase): biochemical pActivity 5.56
- HTR2C (5-hydroxytryptamine receptor 2C): biochemical pActivity 8.0
- GABRA5 (gamma-aminobutyric acid type A receptor subunit alpha5): inhibitor
- KCNH2 (potassium voltage-gated channel subfamily H member 2): biochemical pActivity 6.66; cellular pActivity 4.44
- HRH2 (histamine receptor H2): biochemical pActivity 6.37
- HTR2B (5-hydroxytryptamine receptor 2B): biochemical pActivity 8.0
- GABRA2 (gamma-aminobutyric acid type A receptor subunit alpha2): inhibitor
- DRD4 (dopamine receptor D4): antagonist; biochemical pActivity 7.55; cellular pActivity 7.54
- CHRM1 (cholinergic receptor muscarinic 1): antagonist; biochemical pActivity 7.73; cellular pActivity 7.67
- H1-0 (H1.0 linker histone): biochemical pActivity 8.7
- GABRA3 (gamma-aminobutyric acid type A receptor subunit alpha3): inhibitor
- NR1I3 (nuclear receptor subfamily 1 group I member 3): biochemical pActivity 4.82
- CHRM2 (cholinergic receptor muscarinic 2): antagonist; biochemical pActivity 7.0; cellular pActivity 6.43

Compound: OLANZAPINE
